Organism: Homo sapiens
Source: Harmonizome dataset CCLE Cell Line Gene Mutation Profiles
Set type: cell line
Association: gene-cell line associations by mutation of gene in cell line
Measurement: gene mutation by hybrid capture sequencing

Genes (75):
ADAM28, ADGRG4, AKAP12, ALPK1, ATRX, AURKC, BCR, BLM, CACNB2, CDK11B, CLTCL1, CNTN6, COL3A1, CREB3L2, CYP1B1, CYP27B1, DOCK3, DYRK1B, EML4, EPHA6, EPS15, ETV1, ETV4, FLI1, FLT4,
GLI2, GPC3, GRIA3, GUCY2C, HNF1A, HOXA11, ILK, ITGB1, KAT6B, KDR, KRAS, LRP2, MAML2, MAML3, MAP3K1, MAP3K14, MECOM, MERTK, MLLT10, MYLK, NACA, NCAM1, NCOA3, NEK3, NFIA,
NPR1, NR1H2, NUP214, OLFM4, PDE4DIP, PDGFB, PRDM16, PREX2, PRKDC, PRKG2, PTEN, PTPRC, RECQL4, ROBO1, RPS6KL1, STK31, TEC, TIAM1, TMEM123, TP53, TP63, TRIM33, TRPS1, TTN, VEGFC

Gene set: NCIH2444
disease: non-small cell lung cancer (Cell Line Ontology, CLO_0008076)
